# Oculocerebrorenal syndrome

Organism: Homo sapiens
Source: Enrichr library Jensen DISEASES
Set type: genes associated with a disease
Resource: http://diseases.jensenlab.org/

Genes (21):
ARHGAP1 INPP5K GOLGA5 INPP5J RAB35 DENND1A SYNJ2 RAB2B RAB1B OCRL INPP5E RAB6A CLCN5 INPP5B RAB5A COG4 PTPMT1 CIMAP3 INPPL1 SYNJ1 TBC1D10B
